phytochelatin biosynthetic process
Candida albicans SC5314, Gene Ontology annotations

The chemical reactions and pathways resulting in the formation of phytochelatins, any of a group of peptides that bind metals (Cd, Zn, Cu, Pb, Hg) in thiolate coordination complexes. The structure is of the type (gamma-glutamyl-cysteinyl)n-glycine, where n is 2 to 11.

Identifier: GO:0046938
Synonyms: phytochelatin anabolism; phytochelatin biosynthesis; phytochelatin formation; phytochelatin synthesis
Parent terms: is a biosynthetic process; is a phytochelatin metabolic process
Aspect: biological process
Evidence codes: IEA electronic annotation

Genes annotated directly (1):
- GSH2 (glutathione synthase): acts upstream of or within, IEA
